# L-arginine catabolic process

Organism: Macaca mulatta
Source: Gene Ontology annotations
Aspect: biological process
Evidence codes: IBA biological aspect of ancestor; IEA electronic annotation

The chemical reactions and pathways resulting in the breakdown of L-arginine.

Genes annotated directly (7):
- AGMAT (agmatinase (putative)): involved in, IBA
- ARG1 (arginase 1): involved in, IEA
- NOS1 (nitric oxide synthase 1): involved in, IBA
- NOS3 (nitric oxide synthase 3): involved in, IBA; IEA
- NOS2 (nitric oxide synthase 2): involved in, IBA; IEA
- OAT (ornithine aminotransferase): involved in, IBA
- DDAH1 (dimethylarginine dimethylaminohydrolase 1): involved in, IEA

Identifier: GO:0006527
Synonyms: arginine breakdown; arginine catabolism; arginine degradation
Parent terms: is a arginine metabolic process; is a amino acid catabolic process; is a proteinogenic amino acid catabolic process
